Disease: pulmonary fibrosis
Species: Homo sapiens
Database: Rat Genome Database disease ontology annotations
Description: An interstitial lung disease that is characterized by destruction, scarring, and thickening of the interstitial lung tissues and progressive pulmonary function loss in a restrictive pattern, has symptom progressive shortness of breath, fatigue, and chronic cough, possibly has material basis in exposure to certain chemicals, autoimmune conditions, and radiation. It can be caused by inhaling hazardous chemicals, certain diseases, medication and genetics or unknown causes.
Identifier: DOID:3770
Synonyms: fibrosing alveolitides; Fibrosing Alveolitis; fibrosis of lung; pulmonary fibroses
Parent terms: is a interstitial lung disease; is a Fibrosis
Child terms with annotated genes: idiopathic pulmonary fibrosis (76); diffuse pulmonary fibrosis (1); Hereditary Fibrosing Poikiloderma with Tendon Contractures, Myopathy, and Pulmonary Fibrosis (1); Pulmonary Fibrosis and/or Bone Marrow Failure Syndrome, Telomere-Related (14)
Evidence codes: EXP inferred from experiment; IAGP association of genotype and phenotype; IDA direct assay; IEP expression pattern; IMP mutant phenotype; ISO sequence orthology

Genes annotated directly (212):
- ABCA3: EXP from CTD PMID:26780485
- ACE: EXP from CTD PMID:33007385; ISO PMID:17506716; ISO PMID:17506718; 2 more
- ACE2: EXP from CTD PMID:27550926; ISO PMID:20581171
- ACTA2: EXP from CTD PMID:30639579
- ADIPOQ (adiponectin, C1Q and collagen domain containing): EXP from CTD PMID:25945502
- AGER: IEP PMID:22669512; ISO PMID:24226635
- AGT: EXP from CTD PMID:28960804 | treatment, ISO PMID:24168260
- AGTR1 (angiotensin II receptor type 1): ISO PMID:18500976
- AGTR2 (angiotensin II receptor type 2): ISO PMID:18500976
- ALOX5: IEP PMID:8621765
- ANXA1: ISO PMID:9269316
- AP3B1: IAGP PMID:12125811
- APOA1: ISO PMID:20463180
- AREG: EXP from CTD PMID:26817844
- B3GAT1: ISO PMID:24127863
- BAD (BCL2 associated agonist of cell death): ISO PMID:18198484
- BDKRB1: IDA PMID:20451601
- BDNF: IEP PMID:12917229
- BMP7: EXP from CTD PMID:17975199
- BRD4: treatment, ISO PMID:23759512
- CALCA: EXP from CTD PMID:17365031
- CALR: ISO PMID:18563736
- CAT: EXP from CTD PMID:19684199; IEP PMID:21190578
- CAV1: EXP from CTD PMID:36053221; ISO PMID:18759267
- CCL11: EXP from CTD PMID:16314464; IEP PMID:17620002; ISO PMID:16314464
- CCL17: IEP PMID:19715610; ISO PMID:15993846
- CCL19: IEP PMID:17717200
- CCL2: EXP from CTD PMID:16324872; ISO PMID:20833968; ISO PMID:7525714
- CCL21: IEP PMID:17717200
- CCL22: IEP PMID:19715610; ISO PMID:15993846
- CCL3: EXP from CTD PMID:16324872
- CCL4 (C-C motif chemokine ligand 4): EXP from CTD PMID:17720292
- CCL5: EXP from CTD PMID:17620002; ISO PMID:20833968
- CCN2 (cellular communication network factor 2): EXP from CTD PMID:15298857 | treatment, ISO PMID:19154443
- CCR2: EXP from CTD PMID:14609568; ISO PMID:15743780
- CCR3: EXP from CTD PMID:16314464; ISO PMID:16314464
- CCR4: ISO PMID:15993846
- CCR5 (C-C motif chemokine receptor 5): IEP PMID:15802346; ISO PMID:19762220
- CCR8: ISO PMID:15993846
- CD28: ISO PMID:20395561
- CD36: ISO PMID:19439069 | severity, ISO PMID:20056742
- CD86: ISO PMID:20395561
- CDH1: IEP PMID:20495078; ISO PMID:16924102
- CEBPA: EXP from CTD PMID:29078374
- CEBPB: EXP from CTD PMID:17177178
- CFD: EXP from CTD PMID:22832039
- CFLAR: ISO PMID:22582174
- CHI3L1: severity, IEP PMID:20888745
- CHIA: ISO PMID:35122869
- CHIT1: IDA PMID:19347743 | treatment, ISO PMID:35122869; ISO PMID:35679109; ISO PMID:36934237
- CHRM3: IMP PMID:18480105
- CMA1 (chymase 1): EXP from CTD PMID:15297733
- COL1A1: ISO PMID:31838832; ISO PMID:7511187 | treatment, ISO PMID:17579094
- COL1A2: ISO PMID:7511187
- COL3A1: EXP from CTD PMID:26817844 | disease progression, ISO PMID:31838832
- COL5A2: IAGP from ClinVar PMID:25741868
- CSF2 (colony stimulating factor 2): EXP from CTD PMID:17894541; ISO PMID:9881949
- CSF3: EXP from CTD PMID:17894541
- CTRC: treatment, ISO PMID:32900484
- CXCL2: EXP from CTD PMID:16324872
- CXCL8: EXP from CTD PMID:17266442 | treatment, IMP PMID:28011398
- CXCR2: ISO PMID:18836137
- CXCR3: ISO PMID:15254596
- CYSLTR1 (cysteinyl leukotriene receptor 1): ISO PMID:14970333; ISO PMID:20959046
- CYSLTR2: EXP from CTD PMID:15328359; ISO PMID:15328359; ISO PMID:20497024
- DEFB1 (defensin beta 1): IEP PMID:17000097
- DEFB4A: IEP PMID:17000097
- DKC1: IAGP from ClinVar
- DNM1L: IEP PMID:25284615; ISO PMID:25284615
- DSP: EXP from CTD PMID:28166215
- EDN1: EXP from CTD PMID:17235729; IEP PMID:8099638; IEP PMID:9284832; 1 more
- EGF: EXP from CTD PMID:17266442
- EGFR: ISO PMID:21177177; ISO PMID:7524566; ISO PMID:8879184
- EGR1: ISO PMID:19679873; ISO PMID:20539010 | disease progression, IEP PMID:19347046
- ELANE: ISO PMID:19995276
- ELN: EXP from CTD PMID:10761639
- F2: ISO PMID:21312187
- F5: severity, ISO PMID:11307811
- FAM111B: IAGP from ClinVar
- FAM13A: EXP from CTD PMID:28166215; IAGP from ClinVar PMID:25741868
- FGF1: EXP from CTD PMID:16324872
- FGF2: EXP from CTD PMID:8952537
- FGF7: EXP from CTD PMID:15677771
- FN1: EXP from CTD PMID:26817844
- FYN: EXP from CTD PMID:30658076
- GCH1: treatment, ISO PMID:23739137
- GREM1: EXP from CTD PMID:17975199
- GSTP1: IEP PMID:17044913
- HABP2: ISO PMID:20818495
- HGF: EXP from CTD PMID:16324872; IEP PMID:8952317
- HMGB1: EXP from CTD PMID:27616297
- HMOX1: EXP from CTD PMID:15814490
- HSP90AA1: treatment, ISO PMID:37666859
- HSP90AB1: ISO PMID:24670792
- HSPA1A: EXP from CTD PMID:37307957
- HSPA1B: EXP from CTD PMID:37307957
- HSPA5: ISO PMID:22227563
- HSPD1: ISO PMID:11746186
- ICAM1: ISO PMID:19254480
- IGF1: EXP from CTD PMID:15286697
- IGFBP3: IEP PMID:15681824
- IGFBP5: IEP PMID:15681824
- IL12B: EXP from CTD PMID:12193738; ISO PMID:18598692; ISO PMID:20176803
- IL13: EXP from CTD PMID:15322207; IEP PMID:19654941; ISO PMID:20176803 | treatment, ISO PMID:19154443
- IL15: IEP PMID:21309737
- IL17A: IEP PMID:20176803; ISO PMID:18338242; ISO PMID:20176803; 1 more
- IL18: IEP PMID:15308504; ISO PMID:18598692
- IL18R1: IEP PMID:15308504
- IL1A: IAGP PMID:17309781; ISO PMID:9100454
- IL1B: EXP from CTD PMID:17266442; ISO PMID:19945540; ISO PMID:20522787; 1 more
- IL1RN: EXP from CTD PMID:18403674; IEP PMID:7767546 | disease progression, IAGP PMID:17056243 | susceptibility, IAGP PMID:10934117
- IL33R: ISO PMID:17454104
- IL4: EXP from CTD PMID:12574379; ISO PMID:20490462; ISO PMID:20861649 | treatment, ISO PMID:24269241
- IL5: EXP from CTD PMID:17620002; ISO PMID:14975941; ISO PMID:17986108
- IL6: EXP from CTD PMID:17266442; ISO PMID:20846163
- IL9 (interleukin 9): ISO PMID:11306428
- JAG1: ISO PMID:27982686
- KIF15: IAGP from ClinVar PMID:35417304
- LAMB1: EXP from CTD PMID:28444932
- LEPR: ISO PMID:21317313
- LIAS: EXP from CTD PMID:32017981
- MBL2: IAGP PMID:18637104
- MECP2: EXP from CTD PMID:21435439
- MFN2: treatment, ISO PMID:24912636
- MIR100HG (mir-100-let-7a-2-mir-125b-1 cluster host gene): EXP from CTD PMID:35472619
- MIR101-1: EXP from CTD PMID:28726637
- MIR10A: EXP from CTD PMID:25926378
- MIR122: EXP from CTD PMID:25926378
- MIR125A: EXP from CTD PMID:30658076
- MIR140 (microRNA 140): EXP from CTD PMID:25926378
- MIR145: ISO from CTD PMID:25926378
- MIR193A: EXP from CTD PMID:30744607
- MIR200C (microRNA 200c): EXP from CTD PMID:25926378
- MIR21: treatment, ISO PMID:29084974
- MIR223: disease progression, ISO PMID:32329871
- MIR23C: EXP from CTD PMID:29216763
- MIR26B (microRNA 26b): EXP from CTD PMID:25926378
- MIR29C: EXP from CTD PMID:25926378
- MIR30A: EXP from CTD PMID:25926378; ISO PMID:25284615
- MIR326: EXP from CTD PMID:25926378
- MIR345: EXP from CTD PMID:25926378
- MIR378A: EXP from CTD PMID:25926378
- MIR425: EXP from CTD PMID:25926378
- MIR451A: EXP from CTD PMID:34460027
- MIR490: EXP from CTD PMID:33482250
- MKLN1: EXP from CTD PMID:38460002
- MMP1: ISO PMID:22571259
- MMP2: EXP from CTD PMID:21468558
- MMP3: ISO PMID:21871427
- MMP9: EXP from CTD PMID:21468558; ISO PMID:17121240 | treatment, ISO PMID:23318412
- MT2A: ISO from CTD PMID:18528683
- MTOR: EXP from CTD PMID:28936961
- MUC5AC: ISO PMID:14680076; ISO PMID:19154443
- MUC5B: IAGP from ClinVar PMID:25741868
- NAF1: IAGP from ClinVar; IAGP from ClinVar PMID:25741868
- NFE2L2: EXP from CTD PMID:23570914; ISO PMID:19138753
- NGF: IEP PMID:12917229
- NGFR: ISO PMID:17576803
- NKX2-5: ISO PMID:19395679
- NOS2: ISO PMID:20668217
- NOTCH1 (notch receptor 1): ISO PMID:27982686
- NTRK2: ISO PMID:21330466
- OGG1: EXP from CTD PMID:35654123
- PARN: IAGP from ClinVar; IAGP from ClinVar PMID:16199547; IAGP from ClinVar PMID:17576681; 5 more
- PARP1: EXP from CTD PMID:27704718; ISO PMID:23260200
- PDGFA: EXP from CTD PMID:16324872
- PDGFB (platelet derived growth factor subunit B): EXP from CTD PMID:15286697; ISO PMID:21868503; ISO PMID:22523431
- PDGFRA: ISO PMID:9458803
- PLAU: ISO PMID:12376355 | treatment, IDA PMID:7516275; ISO PMID:23327706
- POT1: IAGP from ClinVar PMID:25741868
- PSEN2: ISO PMID:10518543
- PTGS2: IAGP PMID:21681100; ISO PMID:17825173
- PTX3: EXP from CTD PMID:22210019
- SCGB1A1: IEP PMID:21239758; ISO PMID:16369113
- SCGB3A2 (secretoglobin family 3A member 2): ISO PMID:21478551
- SERPINA1: EXP from CTD PMID:72955
- SERPINA3: treatment, ISO PMID:32900484
- SERPINE1: IDA PMID:20061390; ISO PMID:16224526 | treatment, ISO PMID:22659625
- SFTPA1 (surfactant protein A1): IEP PMID:10543276 | disease progression, IEP PMID:19347046 | susceptibility, IAGP PMID:13680361
- SFTPA2 (surfactant protein A2): IAGP from ClinVar PMID:19100526
- SFTPB: susceptibility, IAGP PMID:13680361
- SFTPC: IAGP from ClinVar; IAGP from ClinVar PMID:11893657; IAGP from ClinVar PMID:22308375; 1 more | susceptibility, IAGP PMID:20656946
- SIRT3: EXP from CTD PMID:40840615
- SKIL: EXP from CTD PMID:23590892
- SMAD4: treatment, ISO PMID:21941776; ISO PMID:22558986
- SMAD7: EXP from CTD PMID:23590892
- SNHG6: EXP from CTD PMID:35785413
- SOD1: EXP from CTD PMID:26699812
- SOD3: EXP from CTD PMID:15298984
- SPARC: ISO PMID:31838832
- SPP1: EXP from CTD PMID:25216247; ISO PMID:31838832
- STAT1: ISO PMID:16806015
- STAT3: EXP from CTD PMID:30658076; ISO PMID:22684844
- STAT6: EXP from CTD PMID:26699812
- TAB2: treatment, ISO PMID:32506869
- TERC: IAGP from ClinVar; IAGP from ClinVar PMID:15082312
- TERT: IAGP from ClinVar; IAGP from ClinVar PMID:12167716; IAGP from ClinVar PMID:15814878; 17 more
- TFPI: treatment, IDA PMID:16338226
- TGFA: EXP from CTD PMID:18424623
- TGFB1: EXP from CTD PMID:15286001; IMP PMID:18403781; ISO PMID:19439069; 3 more | treatment, ISO PMID:26822530
- TGFBR2 (transforming growth factor beta receptor 2): ISO PMID:17077588
- TIMP1: EXP from CTD PMID:21468558 | treatment, ISO PMID:23318412
- TINF2 (TERF1 interacting nuclear factor 2): IAGP from ClinVar PMID:18252230
- TLR2: ISO PMID:19109203; ISO PMID:20610040
- TLR4: ISO PMID:20017955; ISO PMID:20610040
- TLR9: IEP PMID:18633634
- TMEM63B: IAGP from ClinVar PMID:25741868
- TNF: EXP from CTD PMID:11394717; IAGP PMID:12030733; ISO PMID:17454104; 2 more | treatment, ISO PMID:19154443
- TOP2A: susceptibility, IDA PMID:16180014
- TWIST1 (twist family bHLH transcription factor 1): IEP PMID:19893041
- VWF: ISO PMID:8811296
- ZCCHC8: IAGP from ClinVar PMID:25741868

Further genes annotated to more specific terms (54):
- ACKR1 (atypical chemokine receptor 1 (Duffy blood group))
- AKT1 (AKT serine/threonine kinase 1)
- ATP11A (ATPase phospholipid transporting 11A)
- CCL13 (C-C motif chemokine ligand 13)
- CFTR (CF transmembrane conductance regulator)
- CRLF2 (cytokine receptor like factor 2)
- CTSS (cathepsin S)
- CXCL14 (C-X-C motif chemokine ligand 14)
- CXCL5 (C-X-C motif chemokine ligand 5)
- DDR1 (discoidin domain receptor tyrosine kinase 1)
- DPP9 (dipeptidyl peptidase 9)
- EHMT2 (euchromatic histone lysine methyltransferase 2)
- EP300 (EP300 lysine acetyltransferase)
- ESR1 (estrogen receptor 1)
- F3 (coagulation factor III, tissue factor)
- FAS (Fas cell surface death receptor)
- FASLG (Fas ligand)
- FGFR2 (fibroblast growth factor receptor 2)
- FOSL2 (FOS like 2, AP-1 transcription factor subunit)
- GPER1 (G protein-coupled estrogen receptor 1)
- HBA1 (hemoglobin subunit alpha 1)
- HBA2 (hemoglobin subunit alpha 2)
- HBB (hemoglobin subunit beta)
- HIF1A (hypoxia inducible factor 1 subunit alpha)
- HLA-DRB1 (major histocompatibility complex, class II, DR beta 1)
- HSPA1L (heat shock protein family A (Hsp70) member 1 like)
- IL2RA (interleukin 2 receptor subunit alpha)
- KLRK1 (killer cell lectin like receptor K1)
- MAPT (microtubule associated protein tau)
- MICA (MHC class I polypeptide-related sequence A)
- MIR184 (microRNA 184)
- MIR31 (microRNA 31)
- MUC1 (mucin 1, cell surface associated)
- NOP10 (NOP10 ribonucleoprotein)
- PKD1 (polycystin 1, transient receptor potential channel interacting)
- RNASE3 (ribonuclease A family member 3)
- RORA (RAR related orphan receptor A)
- RPA1 (replication protein A1)
- RTEL1 (regulator of telomere elongation helicase 1)
- RTEL1-TNFRSF6B (RTEL1-TNFRSF6B readthrough (NMD candidate))
- SCN2A (sodium voltage-gated channel alpha subunit 2)
- SERPINE2 (serpin family E member 2)
- SETD2 (SET domain containing 2, histone lysine methyltransferase)
- SLC40A1 (solute carrier family 40 member 1)
- SMAD2 (SMAD family member 2)
- SMAD6 (SMAD family member 6)
- ST14 (ST14 transmembrane serine protease matriptase)
- STN1 (STN1 subunit of CST complex)
- THBD (thrombomodulin)
- TNNI3 (troponin I3, cardiac type)
- TRPA1 (transient receptor potential cation channel subfamily A member 1)
- TSLP (thymic stromal lymphopoietin)
- WNT5A (Wnt family member 5A)
- YTHDF1 (YTH N6-methyladenosine RNA binding protein F1)
